PMC4905481-oncotarget-07-11397-s002.xlsx-Pinin KD-Unnamed 1 AR
Homo sapiens, Enrichr library Rummagene transcription factors

Study: PMC4905481
Set type: gene sets mined from supplementary tables of open-access papers
Resource: https://rummagene.com/

Genes (953):
IL33, PITPNM3, ZNF704, RORC, MMD, ATXN7, JHY, CDKN2AIP, KSR1, HHATL, PIP4K2B, MYL12A, RTN4RL2, EPCAM, ZFX, HP1BP3, MYH10, SRD5A1, CITED4, ZNF740, PHYH, GPRIN3, CCDC81, ATF2, HBG2,
ULBP3, CDH6, GPR141, PIK3AP1, SOX17, PER1, KRT13, HPCAL4, HYI, AKAP11, CTSV, ASIC1, PRKCH, TUBB2A, FLOT2, MGST1, DAG1, GNAO1, ZBED6, PRDM9, SLFN13, SUSD2, SAMD5, NEB, SUPT6H,
SMG1, KLHL11, SMAD4, CCRL2, PRDM7, RAPGEF5, PHF3, ADAMTS9, ZNF490, LINGO1, SZRD1, CORO1A, TFAP2A, RAB40AL, FHAD1, SPTSSB, ARNT, PANK3, ISG15, RPS6KL1, HIVEP2, PHLDB2, CYP4F2, CDKN1C, PDZK1P1,
ADAMTS15, SALL1, NIN, P2RY6, UGT1A8, FURIN, INHBA, MAP1LC3A, ATG9B, THEM6, TSPAN18, GOLIM4, ADAMTS2, CDH2, ELAC1, SCARA3, SSH1, NDRG1, MDFI, MOSPD1, H2AZ1, RRAD, NRIP3, KIAA1549, SLPI,
ZDBF2, GCKR, UGT1A9, NF1, SH3BP2, SEC23A, PHC3, PDZK1, BTAF1, GATA5, TAF4, CTDSP2, USP13, PLAU, RAMACL, GLMP, POGZ, SCD, SETD1B, ATP2B1, SMAD1, NMB, SLC7A5, TTYH3, MFSD6,
COBLL1, SERINC3, CDKN1A, SGPP2, SKIC3, SLC46A1, CALHM3, KIAA1217, DELE1, TRIM25, PTGDS, CTDSP1, ARRDC3, PDGFB, GTPBP6, TET3, SLFN11, LAGE3, NOS1, WNT5A, CCDC200, GAS2L3, PRSS22, BAMBI, RPL22L1,
MMP1, SPAG9, MAP3K2, SRGN, BRWD3, NEURL1, ZKSCAN8, UGT1A6, TPM1, BICDL1, PLXDC2, PRDM6, CAT, TRIM2, LRP10, DDX3X, MDM4, ULBP1, P2RX5, GLI3, MAGEA8, IL23A, TMEM14B, FZD8, ZNF117,
DOCK5, LSM4, GJA1, SCPEP1, RNF150, EGFR, RNF144A, POR, TNFSF10, KIAA1549L, MYL12B, TP53I11, CTH, CCNQ, NDUFA1, SESTD1, ZNF718, TBC1D5, HSPA1A, CPEB4, ZNF592, TRPM2, JUP, LDHA, GPAM,
SLC66A3, NDUFB5, SLC34A2, CDS2, ABCB6, PPP1R12B, SELENOP, INCENP, ZNF703, HNF1B, ZC3H11A, NEO1, SPSB1, NOVA2, PDPR, DPF1, SERINC5, GATA3, COMMD8, SCNN1A, AKT2, TMEM47, SFRP1, HIGD1A, PEAK1,
AKR1B10, SMCR8, MAST4, IPO8, TAGLN, ZNF708, H6PD, GGH, DUSP1, MINDY1, ABHD2, NOTCH2, GADD45A, HBEGF, PLCXD2, IGFN1, DTX4, SYCP2, HOXA5, POM121, PTPRK, ZBTB4, CYP26B1, UPP1, CILP2,
MMP16, UGT1A7, MED13, ADD3, STAG3, TRIM66, CNTNAP3C, TNKS, GSTO1, PIKFYVE, PRAG1, GYS1, MGAT3, FGFRL1, BAALC, SFR1, NES, FABP3, HSPH1, RREB1, ASF1B, AFF3, EFEMP1, DUSP5, AKR1B15,
CEP170, APOBEC3D, ADD2, CFAP91, MFAP3L, FOLR3, SLC7A2, ZC3H11B, ITGAV, PPARGC1A, FAM131B, TUFT1, CREBBP, EML2, TMEM14C, ADAMTS14, LGALS9, KDM5B, CDC42BPB, FRMD3, ANO9, TEX30, AKR1C3, CACNA2D1, CHD5,
SERPINE2, SPOCD1, CLINT1, TAOK1, FCGR2A, TMEM14EP, ETV1, NUFIP2, RALGAPA2, VEZF1, APOL1, TRANK1, CCL26, NRN1, ZFYVE26, OR51I1, CCN2, PRSS12, RGS2, LRATD1, TAF1L, FRK, ADGRF1, PGF, PRKACB,
PCNA, FGFBP1, AGO1, TENT5B, PTPN13, AREG, ADGRE1, MAGEA2B, LRP8, BCAT1, LMLN, MT-CYB, IKZF4, FYB1, ZCCHC14, ZNF618, KRT222, NSD1, DDIT4, PPIP5K2, VAV3, INO80, CXCL3, OR52H1, CHRM3,
TNRC18, MYD88, SORBS2, ALDH3A1, PLAUR, BTNL9, DLX3, CHST2, PEAR1, SERTAD1, S100A10, C1RL, ARID5B, MARCKS, TIE1, AHR, MAGEA12, ZNF284, BCHE, RAET1L, WNK1, BAG3, NUP210, AFAP1L2, ZNF395,
TGFBI, TUB, GABRP, ACOT4, MAGEA3, TRRAP, SLC43A1, PRKAR1A, CAMK4, UGT1A3, CD180, WNT3A, MEGF8, TOR1AIP1, EMP3, RARG, SPIN1, ERLIN2, BOLA3, RBBP9, OSTC, MICB, NEBL, TLX2, COL9A2,
DPYSL3, MDK, CD9, IGFBP3, TLK1, HK2, BEX4, RAB40B, HIPK1, MRPL15, TEF, MAGEA2, HSPB1, SNX13, CD109, CLSPN, ME3, ZNF726, ZBTB7C, PRRX1, FBXO16, TMEM131, NMU, DSP, ULBP2,
RNF152, TSKU, FOLR2, UTRN, DAPK1, RAB40A, EDIL3, GCLC, LAMC1, ITGB1, CDC27, ST14, HBG1, TBC1D16, AMOTL1, MANF, MAPK1, HMGCS1, SEMA7A, ABCA3, AKR1C2, TERT, MARK1, TRIM29, LSS,
PRKAA1, TMEM14DP, NOTCH3, SCHIP1, TRHDE, TAB3, CCDC13, ATP9A, UBQLNL, XPO7, MAGEA9B, UBQLN3, CCDC85B, KCNK1, ZNF880, LDOC1, EPS8, FUBP1, COX6B2, NRG2, THRAP3, SMG7, SYNRG, ARID1B, ECE1,
SYNE2, MAGEA9, HSPA1B, HSPB8, LGALS9C, PLA2G4C, ZBTB38, OASL, GBP5, MNT, SECISBP2L, CENPW, EN2, MEFV, APOL4, OR51B4, CLDN4, LARP1, NMNAT2, QSER1, PDPN, SLC43A3, IGF2R, PRRG4, APOL3,
TINAGL1, ZBTB14, COL5A1, PIANP, CDK12, SF1, RAET1E, SP1, AKR1C1, NPTX2, CHN1, PROSER2, MTR, HGSNAT, MEGF6, TGOLN2, SLC25A5, BOC, IQCJ, NDST1, ARFGEF3, ITGA6, HBQ1, SLC7A8, NPAS3,
ASB2, GATM, IFITM10, MRTFB, CITED2, TNS1, SLC6A6, SOX12, DIDO1, SEMA4B, KLF8, DHRS13, PIGN, TRMT9B, BLTP3A, SECTM1, TCEAL9, CTSD, FITM2, SEMA3C, ANXA8L1, HOXA6, PXDN, RASD2, APOBEC3G,
TRO, INSIG1, CA9, RPS6KA2, TTLL12, HTT, PRG2, TNS4, DNAJB1, APOBEC3H, ARHGAP32, SF3A1, SEMA3A, CCN1, CBLL2, AKT3, PKDCC, CLMP, ITGB8, NR3C1, NME8, CPD, OR10H5, ZNF732, ZNF358,
CKS2, IRAK1, PBDC1, CD83, H1-0, SPP1, WDR36, MAGEA10, CDK1, SERINC2, CRYAB, SMARCAD1, POLR1A, FCGR2C, ATG2B, FAM25A, HOXA4, SLC47A1, PLIN2, RNF223, NKX2-8, ZNF362, CYP1B1, OR10H2, SLC39A10,
OR10H1, TPH2, CRAMP1, NFE2L1, SATB1, PIP5KL1, SLC38A2, HES1, AKR1C4, NDRG2, PELI2, SERPINE1, ONECUT2, POMK, ZNF90, PHOSPHO1, UGT1A1, UVSSA, SNAI2, SP6, ATF1, LGALS8, EVC, ELAPOR2, VAMP2,
PIK3CA, OGDH, UNC5A, FKBP9, TXNIP, DYRK1A, GHITM, SKAP1, MAGEC2, HSPA5, ARSG, FECH, ZNF595, OR51B2, KANTR, NUP37, BMPR1B, CD33, ZC3HAV1L, ANKRD1, ABCC1, PLAGL1, TMTC1, LGALS9B, PKD2,
PHGDH, BCL9, CSNK1G3, WDFY3, LBR, RNF182, TNFRSF1A, TRPC6, VWDE, CHCHD1, ELOVL2, SMARCE1, SERPINB5, RGP1, PLBD2, GABRA3, TFPI, SYNGAP1, GRB10, S100A2, UBL5, ARRDC4, ANKRD52, RAPGEF2, DPYSL2,
CACNG4, NCOA2, LTC4S, MMP11, KHDC4, DSC3, LDHC, LIF, MAML1, RASIP1, ZFHX4, ADAM10, PRR5L, ZNF716, JMY, CRISPLD1, EPN2, ANKRD50, COPZ2, NKAIN4, CTSL, MGA, TNF, TNFRSF14, RPP25,
USP30, DCLK1, DPP4, MAGEA11, BLNK, KLF6, BIRC3, FCGR2B, ADGRG1, ASH1L, RPRD2, ITPRIP, PHRF1, SORL1, PRDM10, ARTN, APOBEC3B, NAALADL2, TFRC, CP, SOX2, ABCG1, GADD45B, SREBF2, GLI2,
CALHM2, NEDD9, MAGEA1, TENM3, ADAR, NFIX, APOBEC3F, RORA, CPT1C, ZNF629, CSRNP1, EPDR1, LDB1, ZNF445, PPP1R10, ARHGEF12, CAMSAP1, HELZ, DMD, ELFN2, HBS1L, EIF4B, SLC16A7, MAGEA6, FNBP4,
HOXA3, RHBDD2, KDM5C, SLC38A1, STON2, KIF13B, DSC2, CALCOCO1, ULK1, UGT1A4, UGT1A10, CA12, SIGLEC6, SKI, EP300, ARPC5L, LAMA2, TAX1BP3, INTS2, SLC7A11, PROS1, AFF4, PTPN14, HBE1, TNFRSF12A,
CYRIA, SYT12, MB21D2, ZMYM4, CTBP1, TENT2, SAT1, MAGEA4, RAB27B, ACVR1B, CYP4F11, APOL2, HIPK2, ELK4, TNS3, NAPSA, LDAF1, ACACA, NCOA7, RPS6KA6, EPHX2, PHF21B, CEBPD, BMP2, RAB31,
SCOC, NAB1, ESRP1, SREBF1, ANTXR1, NID1, STC1, CFI, MEX3C, NREP, USP22, DDI2, TNIP1, ZNF221, ATP1B3, UGT1A5, FRAS1, PPP1R26, UBE2D1, RNASE13, FAM25G, GLIPR2, EEA1, TMEM94, MAVS,
ATRN, PARP4, LRRC4B, KIF21A, IQCJ-SCHIP1, EML1, RAMAC, SDC1, C1R, TCTN2, B4GALT6, SETD2, ACACB, SCRN1, SLITRK5, ACSL5, MN1, MITF, POM121C, GORASP2, CNTNAP3B, SLC23A2, ARSB, RPL39, PCDH1,
ANXA8, STAT5A, CBLL1, PLEKHA6, NRBF2, ARHGAP35, SETD5, SLC17A7, CNTNAP3, SYBU, STX17, CDK6, SCAMP1, IL1B, ZNF22, HFE, TNFRSF21, IL6ST, MEN1, MICA, PDIA4, XXYLT1, ULK2, MTCL2, RAET1G,
MBNL1, KMT2C, CXCR4, GATAD2B, IGF1R, SELENOW, CLUH, CPE, SLC47A2, XAF1, ANK1, MMP7, FZD1, ENOPH1, TMSB4X, SH3TC1, NEURL3, PHF11, PLOD1, LPAR1, TAF1, RBP7, ROBO1, PRR15, F2R,
FAM13A, SORCS2, SDF2L1, HIPK3, RNF44, FSTL5, LINGO4, NAA35, CYP4F12, INAVA, BCL9L, CARD6, ALDH3A2, TUG1, PLSCR4, PVRIG, ZSWIM5, IL11, PIK3R1, POM121B, IER5, TACSTD2, ZMYM3, SGK1, ATG9A,
FAM25C, NRP2, MAPK1IP1L, ATF3, LRRC38, KLF5, SNAI1, CXCL2, ZBED3, HDAC4, SMC1A, ATP11A, ABR, BCAS1, MIER3, CDON, RNASET2, LONRF2, PRSS33, DPY19L1, ASXL2, ZNF322, GARIN5B, PCMTD2, ATF7IP,
GCNT1, CXCL1, ZNF728
